Organism: Homo sapiens
Source: Harmonizome dataset GDSC Cell Line Gene Expression Profiles
Set type: cell line
Association: gene-cell line associations by differential expression of gene across cell lines
Measurement: gene expression by microarray

High expression (323):
OPA1, UBAP2, SERP1, SNRPA1, CA9, RBMX2, ZBTB7A, ADAM8, CLDN5, POLR1G, SLCO4A1, SLC6A8, TNFRSF10B, TSPO, NCKIPSD, SEMA3F, ABCA7, RBCK1, SMOX, RTEL1, MDH2, CD55, MACROD1, LAIR2, CXCL5,
RRP1B, SEC11A, ETHE1, TESC, THOP1, CSNK1E, SIK1, VRK3, FA2H, MUC5AC, TM9SF3, NOC3L, LHX6, ATP5F1D, IFNA14, NDUFS7, FSCN1, CAPN15, NDRG1, MORC2, HYAL1, RNASET2, KYAT1, BCL3, POLRMT,
FBXW4P1, GRB10, AQP2, EVX1, LYZL6, PIGO, MFAP5, DDIT4, GPX1, AQP5, DYNC2I1, SIGMAR1, NUDT2, TAF9B, CNN2, NSUN5P2, RPS16, PLAUR, NUFIP1, MRPL41, RHOF, GPR153, TNFSF11, BPIFA1, DVL1,
SLC19A1, ACTL8, ITGB4, FANCG, MAN2C1, CARS1, EIF3B, RREB1, IFNA8, TSC22D1, MZF1, TIAM2, RNF39, PITPNC1, SF3A2, HP, IER3, MUC1, EEF2, STC1, MKNK2, NAA80, SF3A3, H2AC18, KIAA0509,
PDE4A, RPL10, EHBP1L1, IL15RA, PLA2G2F, PRODH, RAP2B, EPHA2, TFF2, RPGRIP1, CST1, SRPK3, TSR1, CEP164, PAM16, CPD, PLXNA3, CARD14, PDE7B, GFM1, CDC42EP2, TBC1D12, MED16, CST4, IFNB1,
RPS19, CBLIF, KARS1, AADAC, LDLR, CDC34, CLN8, PER2, LTBP4, APRT, HLA-DRB6, ALDOA, HLA-DRB1, RPL36, RPL27A, GLRA3, EXOSC1, POU4F3, DNAAF5, UBE2G2, CHD2, NSUN5P1, MCPH1, OMP, DLEU1,
FGF17, CACNA2D1, CCN3, SCD, FSTL3, HIBADH, TPK1, SUPT5H, SRA1, CIB1, PHLDA2, KCNE5, KCNK7, ARHGEF4, RNF216, SBNO2, CDK10, MIA2, HLA-DPB1, RPL37A, APBA3, MSH3, ZP4, PPARD, NOL3,
LMO7, CLUH, HCN2, NR4A2, BTBD2, POLR1C, DUX1, LUZP4, ZFR2, FGF23, HLA-DMA, ZNF442, RPL13, PPP1R13L, RAC1, FBL, PWWP2A, PRKAB1, H6PD, MIER2, RPS10, SLC26A1, ESRRA, IKBKG, BZW2,
NPVF, RIN1, MRPL2, TRIM28, PRDM8, MICALL2, KCNE2, SEC61G, HAO1, MAP2K5, PON3, GBE1, DGKQ, AQP8, SH3BP2, MLX, KIAA0894, LEP, SSR4, CREB3L1, TRAP1, USP3, PTGS1, GATAD1, MNT,
NHERF2, CCL17, FASN, LRRFIP1, CST2, USP36, ALG13, H2BC17, BCAN, ANP32B, COXFA4L2, BAIAP3, CHRM5, TNFRSF25, GABRA1, RPS12, RPL3L, HES2, DAZAP1, POLL, URGCP, IMPDH2, PLEKHM1, COLGALT1, ATF7,
FASTKD4, MPZL2, POLB, COX7C, UPF3A, RCVRN, RRAS, TULP1, CYP2R1, SLC37A4, TNFSF15, PHF24, POLR1E, BCORL1, WARS2, SLC6A14, KCTD13, LPCAT4, CSNK1G2, PUS7, NR1H2, NOP53, MYH8, PRX, SLC25A5,
STK11, CRYBB3, CLDN9, SPG7, GPI, PHF1, APTX, TRAF2, ZNF81, RPS5, HSPG2, TICAM1, U2SURP, PER1, ANO3, ABCA2, CD209, IGHV1-69, CDT1, OR7E24, BCR, TFF1, ATXN3L, CRYGA, NES,
TJAP1, FKBP8, PADI1, AGAP4, RPS15, ARHGEF1, OR2J3, HPS6, TOP1, KIR2DS2, DGKD, MOGAT2, PTCD1, TMEM161A, CYP1B1, SNU13, PTPN14, MS4A2, ATR, ACACA, RXFP3, TNXB, VDAC2

Low expression (228):
TMEM14A, PRPSAP2, SNN, IFT52, LAMTOR3, SIPA1L1, TUBA1A, SLC26A2, SS18, AQR, UBR5, PLPP1, TBCB, TSNAX, PI4KA, RALGAPB, SLC4A1AP, ZDHHC13, LIG3, GATB, BECN1, TMEM126B, RAB21, FECH, ACTR2,
SLC1A7, COPS3, DRG2, CCND3, RPE, ACTR3, AMZ2, DNASE2, CASP3, PNPO, ARPC3, NCK2, TTC33, RC3H2, FRG1, SENP2, ARID4B, SEC23IP, ITFG1, LRRC40, GDAP2, PRAF2, SLC35H1, FBXO34, ZNF654,
NGDN, HMGN3, SLC35B1, CEACAM1, TSR2, ZNF32, ALAD, BCL2L13, ANKRD40, SLC31A2, MED17, INPP5B, SOCS1, COMMD8, SLC23A2, MOB4, CRYZL1, P2RX4, MAN1A2, PPM1B, ZCCHC10, SS18L2, PEX2, CNTNAP1, MCCC1,
ETV6, SMUG1, NAGK, C2CD5, CGRRF1, CROT, ATF7IP, DCAF6, MAP3K12, PKIG, MAP2K4, GMFB, RNF14, PPM1H, WASHC5, RCAN1, RP2, ARL2BP, WASHC3, SCPEP1, PSMC3, OAZ2, KIFAP3, TSN, DHX40,
GPLD1, TMEM50A, TP53BP1, RBM12, SLC35A5, KCTD9, PRDM2, THRAP3, AGK, HMGB3P1, TOLLIP, CGGBP1, RNF103, HABP4, ZNF85, ASB7, MDH1, MFSD1, EIF4G2, ILF2, UBA5, DCUN1D1, HSD17B4, ERP44, IKZF1,
BRD7, MRPS7, CAPRIN1, GSDME, ARFRP1, PIGN, TOPBP1, MSH2, UFD1, CENPS, SEPTIN2, ATP6V1E1, PDK2, CEP85, HNRNPH2, ZSCAN32, MNAT1, BCOR, ALG6, SNRK, NELFCD, CDK17, AGGF1, MAPKAP1, NEB,
RBX1, ABI2, ZWILCH, OSGEPL1, CBX1, TPST1, MTMR4, MTMR2, OXCT1, POLR2K, CDS2, MOSPD2, MRPL40, HSD17B12, SRP54, KIDINS220, PCCB, TRAM1, UBQLN2, DHX29, CTSH, TRIM45, TADA2A, PJA1, ATXN10,
ABCA5, MRFAP1L1, MOB1A, ANXA2P3, GK, ZDHHC17, EIF2AK3, MICU2, NUMB, NFU1, RAB3IL1, ITGAE, RPRD1A, VPS13B, IFT38, AZIN1, RANBP1, RSRC1, RWDD3, CHCHD3, ANKRD49, ZNF430, FH, TRIM68, FBXW7,
ZNF136, SRSF3, IFT57, EMC3, YAF2, ATP6V0D1, MSX2, HOXC10, XPO1, KDM6A, CBX6, APPBP2, MACROH2A1, TP53I3, WNK1, JPT1, NRBF2, SPDL1, GPALPP1, DCK, HNRNPM, IPO8, COPS5, SP2, FNTB,
DTWD1, MON2, SAXO6

Set: LU-65
A immortal human cell line cell that has the characteristics: Human lung carcinoma cell line. TKG0442(Deposited from Tohoku Univ.). (Cell Line Ontology, CLO_0050059)
